Organism: Homo sapiens
Source: Harmonizome dataset Pathway Commons Protein-Protein Interactions
Set type: interacting protein
Association: protein-protein associations from low-throughput or high-throughput protein-protein interaction data
Measurement: association by data aggregation

Genes (31):
MAP3K7 CAMK2A PRKCQ BCL10 MALT1 COPS5 CCND1 MAP4K1 RPS27A TAB1 SH2D3C GPS1 CBLB PDPK1 CASP8 IKBKB DPP4 IKBKG WDR1 CSNK1A1 ZAP70 UBE2V1 USP2 PRKCB RIPK2
TRAF6 FYB1 UBE2N STUB1 UBC CHUK

Gene list: CARD11
caspase recruitment domain family, member 11. The protein encoded by this gene belongs to the membrane-associated guanylate kinase (MAGUK) family, a class of proteins that functions as molecular scaffolds for the assembly of multiprotein complexes at specialized regions of the plasma membrane. This protein is also a member of the CARD protein family, which is defined by carrying a characteristic caspase-associated recruitment domain (CARD). This protein has a domain structure similar to that of CARD14 protein. The CARD domains of both proteins have been shown to specifically interact with BCL10, a protein known to function as a positive regulator of cell apoptosis and NF-kappaB activation. When expressed in cells, this protein activated NF-kappaB and induced the phosphorylation of BCL10. [provided by RefSeq, Jul 2008] (NCBI Entrez Gene Database, 84433)
Link: http://www.ncbi.nlm.nih.gov/gene/84433
